Disease: Hennekam Lymphangiectasia-Lymphedema Syndrome 3
Species: Rattus norvegicus
Database: Rat Genome Database disease ontology annotations
Description: HKLLS3 is a disease characterized by widespread congenital edema that is more severe in more dependent areas of the body. Associated features include facial dysmorphism and protein-losing enteropathy of variable severity. HKLLS3 is caused by homozygous or compound heterozygous mutation in the ADAMTS3 gene on chromosome 4q13. (OMIM)
Identifier: DOID:9004748
Synonyms: ADAMTS3-RELATED CONDITION; HKLLS3
Parent terms: is a Hennekam syndrome
Evidence codes: ISO sequence orthology

Genes annotated directly (1):
- Adamts3 (ADAM metallopeptidase with thrombospondin type 1, motif 3): ISO from OMIM; ISO from ClinVar PMID:25741868
